Aptenodytes patagonicus: curated Gene Ontology annotations
Source: UniProt-GOA
Evidence codes: ISS sequence or structural similarity

nuclear receptor activity (molecular function, GO:0004879)
- THRA (Thyroid hormone receptor alpha): enables, ISS

thyroid hormone binding (molecular function, GO:0070324)
- THRA: enables, ISS

mitochondrial inner membrane (cellular component, GO:0005743)
- MT-CYB (Cytochrome b): located in, ISS
